Organism: Gallus gallus
Source: Gene Ontology annotations
Aspect: biological process
Evidence codes: IBA biological aspect of ancestor; IDA direct assay; IEA electronic annotation

Genes annotated directly (3):
- HSPD1 (heat shock protein family D (Hsp60) member 1): involved in, IBA; IEA
- IL18 (interleukin 18): involved in, IDA (occurs in CD4-positive helper T cell) PMID:12902481
- IL18R1 (interleukin 18 receptor 1): involved in, IBA; IEA

Genes annotated directly: involved in, IEA (16):
- A0A8V0ZVG0
- ARID5A (AT rich interactive domain 5A (MRF1-like))
- CD276 (CD276 molecule)
- CRTAM (cytotoxic and regulatory T-cell molecule)
- FADD (Fas associated via death domain)
- IL12A (interleukin 12A)
- IL12B (interleukin 12B)
- IL1RL2 (interleukin 1 receptor like 2)
- ISL1 (ISL LIM homeobox 1)
- PDE4B (phosphodiesterase 4B)
- PDE4D (phosphodiesterase 4D)
- SCRIB (scribble planar cell polarity protein)
- TLR3 (toll like receptor 3)
- TLR4 (toll like receptor 4)
- TXK (TXK tyrosine kinase)
- ZFPM1 (zinc finger protein, FOG family member 1)

GO term: positive regulation of type II interferon production
Any process that activates or increases the frequency, rate, or extent of interferon-gamma production. Interferon-gamma is also known as type II interferon.
Identifier: GO:0032729
Synonyms: positive regulation of interferon-gamma production; up regulation of interferon-gamma production; up-regulation of interferon-gamma production; upregulation of interferon-gamma production
Parent terms: is a positive regulation of cytokine production; is a regulation of type II interferon production
Regulates: positively regulates type II interferon production
